neurodevelopmental disorder with central and peripheral motor dysfunction
Homo sapiens, GenCC gene-disease validity submissions

Identifier: MONDO:0032698

Genes (1):
- NFASC (neurofascin): limited (autosomal dominant, Ambry Genetics); moderate (autosomal recessive, Ambry Genetics); strong (autosomal recessive, Labcorp Genetics (formerly Invitae)) PMID:16337912 PMID:19185024; strong (autosomal recessive, PanelApp Australia) PMID:28940097 PMID:30124836
